Organism: Danio rerio
Source: Gene Ontology annotations
Aspect: cellular component
Evidence codes: IBA biological aspect of ancestor; IEA electronic annotation

Genes annotated directly (3):
- eif3a: part of, IBA
- eif3ea: part of, IBA; IEA
- eif3eb: part of, IBA; IEA

GO term: eukaryotic translation initiation factor 3 complex, eIF3e
An eukaryotic translation initiation factor 3 complex that contains the PCI-domain protein eIF3e.
Identifier: GO:0071540
Synonyms: eIF3e-containing eukaryotic translation initiation factor 3 complex
Parent terms: is a eukaryotic translation initiation factor 3 complex
